Gene list: Fabry disease ORPHA:324
Species: Homo sapiens
Database: Enrichr library Orphanet Augmented 2021
Set type: genes associated with a disease
Resource: http://www.orphadata.org/

Genes (101):
- RNF181 (ring finger protein 181)
- MASTL (microtubule associated serine/threonine kinase like)
- HAUS1 (HAUS augmin like complex subunit 1)
- TXNDC17 (thioredoxin domain containing 17)
- DCLRE1B (DNA cross-link repair 1B)
- TXN (thioredoxin)
- CENPW (centromere protein W)
- GSTO1 (glutathione S-transferase omega 1)
- VAMP7 (vesicle associated membrane protein 7)
- CKS2 (CDC28 protein kinase regulatory subunit 2)
- UXT (ubiquitously expressed prefoldin like chaperone)
- NIP7 (nucleolar pre-rRNA processing protein NIP7)
- PNP (purine nucleoside phosphorylase)
- COPS3 (COP9 signalosome subunit 3)
- TMEM60 (transmembrane protein 60)
- LRR1 (leucine rich repeat protein 1)
- LSM1 (LSM1 homolog, mRNA degradation associated)
- SLC25A5 (solute carrier family 25 member 5)
- BCAP31 (B cell receptor associated protein 31)
- BUD31 (BUD31 spliceosome associated protein)
- PFN1 (profilin 1)
- PSMA5 (proteasome 20S subunit alpha 5)
- SLC25A19 (solute carrier family 25 member 19)
- TAF9 (TATA-box binding protein associated factor 9)
- CDC123 (cell division cycle 123)
- PSMB3 (proteasome 20S subunit beta 3)
- SUPT4H1 (SPT4 homolog, DSIF elongation factor subunit)
- CKLF (chemokine like factor)
- DGUOK (deoxyguanosine kinase)
- RPL26L1 (ribosomal protein L26 like 1)
- SETD9 (SET domain containing 9)
- SFR1 (SWI5 dependent homologous recombination repair protein 1)
- ABRACL (ABRA C-terminal like)
- TMEM70 (transmembrane protein 70)
- MRPL18 (mitochondrial ribosomal protein L18)
- ASF1B (anti-silencing function 1B histone chaperone)
- C8orf76 (chromosome 8 open reading frame 76)
- GPN3 (GPN-loop GTPase 3)
- PGD (phosphogluconate dehydrogenase)
- ARPC3 (actin related protein 2/3 complex subunit 3)
- PMAIP1 (phorbol-12-myristate-13-acetate-induced protein 1)
- UBE2A (ubiquitin conjugating enzyme E2 A)
- USP39 (ubiquitin specific peptidase 39)
- SF3B6 (splicing factor 3b subunit 6)
- PRELID1 (PRELI domain containing 1)
- DDX39A (DExD-box helicase 39A)
- ZDHHC12 (zDHHC palmitoyltransferase 12)
- DAD1 (defender against cell death 1)
- CLP1 (cleavage factor polyribonucleotide kinase subunit 1)
- LAMTOR2 (late endosomal/lysosomal adaptor, MAPK and MTOR activator 2)
- PSMA1 (proteasome 20S subunit alpha 1)
- NUBP1 (NUBP iron-sulfur cluster assembly factor 1, cytosolic)
- LYSET (lysosomal enzyme trafficking factor)
- RNF113A (ring finger protein 113A)
- SNRPG (small nuclear ribonucleoprotein polypeptide G)
- RAMAC (RNA guanine-7 methyltransferase activating subunit)
- POLR1H (RNA polymerase I subunit H)
- PHF5A (PHD finger protein 5A)
- NOP10 (NOP10 ribonucleoprotein)
- SLBP (stem-loop histone mRNA binding protein)
- TALDO1 (transaldolase 1)
- NXT2 (nuclear transport factor 2 like export factor 2)
- SEC61B (SEC61 translocon subunit beta)
- DNTTIP1 (deoxynucleotidyltransferase terminal interacting protein 1)
- GLA (galactosidase alpha)
- CD58 (CD58 molecule)
- MTFR2 (mitochondrial fission regulator 2)
- POLE3 (DNA polymerase epsilon 3, accessory subunit)
- CIAO2A (cytosolic iron-sulfur assembly component 2A)
- GTF2B (general transcription factor IIB)
- MAPRE1 (microtubule associated protein RP/EB family member 1)
- RFC2 (replication factor C subunit 2)
- H2AZ1 (H2A.Z variant histone 1)
- TUBA1C (tubulin alpha 1c)
- MGME1 (mitochondrial genome maintenance exonuclease 1)
- COA6 (cytochrome c oxidase assembly factor 6)
- TOMM6 (translocase of outer mitochondrial membrane 6)
- PSMA7 (proteasome 20S subunit alpha 7)
- SFT2D1 (SFT2 domain containing 1)
- MAD2L1BP (MAD2L1 binding protein)
- RAB5IF (RAB5 interacting factor)
- APEX2 (apurinic/apyrimidinic endodeoxyribonuclease 2)
- PPP4C (protein phosphatase 4 catalytic subunit)
- SNRPB (small nuclear ribonucleoprotein polypeptides B and B1)
- COQ2 (coenzyme Q2, polyprenyltransferase)
- PSMG2 (proteasome assembly chaperone 2)
- CLIC1 (CLIC family member 1)
- POLR2G (RNA polymerase II subunit G)
- KTI12 (KTI12 chromatin associated homolog)
- M6PR (mannose-6-phosphate receptor, cation dependent)
- METTL23 (methyltransferase 23, arginine)
- C14orf119 (chromosome 14 open reading frame 119)
- GNG5 (G protein subunit gamma 5)
- TXNDC12 (thioredoxin domain containing 12)
- PPIF (peptidylprolyl isomerase F)
- ATP6V0E1 (ATPase H+ transporting V0 subunit e1)
- NXT1 (nuclear transport factor 2 like export factor 1)
- ORMDL2 (ORMDL sphingolipid biosynthesis regulator 2)
- EIF4A3 (eukaryotic translation initiation factor 4A3)
- BOLA2 (bolA family member 2)
- GON7 (GON7 subunit of KEOPS complex)
